# MP_ABNORMAL_OFFSPRING_RETRIEVAL

Organism: Mus musculus
Source: MSigDB 2026.2.Mm, Mammalian Phenotype Ontology

any anomaly in the ability of a female to collect stray offspring and return them to a defined location, such as a nest or den

Members (17):
- Esr1 (estrogen receptor 1 (alpha))
- Fosb (Fos B proto-oncogene, AP-1 transcription factor subunit)
- Fyn (Fyn proto-oncogene, Src family tyrosine kinase)
- Gabrd (gamma-aminobutyric acid (GABA) A receptor, subunit delta)
- Gnal (guanine nucleotide binding protein, alpha stimulating, olfactory type)
- Grin1 (glutamate receptor, ionotropic, NMDA1 (zeta 1))
- Map6 (microtubule-associated protein 6)
- Mbd2 (methyl-CpG binding domain protein 2)
- Mest (mesoderm specific transcript)
- Oca2 (oculocutaneous albinism II)
- Oxtr (oxytocin receptor)
- Peg3 (paternally expressed 3)
- Prlr (prolactin receptor)
- Shank2 (SH3 and multiple ankyrin repeat domains 2)
- Thra (thyroid hormone receptor alpha)
- Tph2 (tryptophan hydroxylase 2)
- Vrk3 (vaccinia related kinase 3)

Exact source: MP:0009731
